Bovine coronavirus G95: curated Gene Ontology annotations
Source: UniProt-GOA
Evidence codes: ISS sequence or structural similarity

sialate O-acetylesterase activity (molecular function, GO:0001681)
- HE (Hemagglutinin-esterase): enables, ISS
